# Treacher Collins syndrome 3

Organism: Homo sapiens
Source: Alliance of Genome Resources disease annotations
Evidence codes: IAGP association of genotype and phenotype

A Treacher Collins syndrome that has material basis in compound heterozygous mutation in the POLR1C gene on chromosome 6p21.

Associated genes (1):
- POLR1C (RNA polymerase I and III subunit C): implicated, IAGP

Identifier: DOID:0080791
Synonyms: Mandibulofacial Dysostosis, Treacher Collins Type, Autosomal Recessive; TCS3
Parent terms: is a autosomal recessive disease; is a Treacher Collins syndrome
